Organism: Homo sapiens
Source: Enrichr library CellMarker 2024
Set type: marker genes of a cell type
Resource: http://bio-bigdata.hrbmu.edu.cn/CellMarker/

Genes (12):
APOE, ATP1B2, OLIG2, FAM107A, HOPX, SOX9, AQP4, LGR6, TNC, GJA1, GFAP, KCNJ10

Gene set: Astrocyte Cortex Human
